# nuclear mRNA surveillance of mRNA 3'-end processing

Organism: Macaca mulatta
Source: Gene Ontology annotations
Aspect: biological process
Evidence codes: IBA biological aspect of ancestor

The set of processes involved in identifying and degrading mRNAs with incorrectly formed 3'-ends within the nucleus.

Genes annotated directly (2):
- ZCCHC7 (zinc finger CCHC-type containing 7): involved in, IBA
- DIS3 (DIS3 homolog, exosome endoribonuclease and 3'-5' exoribonuclease): involved in, IBA

Identifier: GO:0071031
Synonyms: nuclear mRNA catabolic process of mRNA with aberrant 3'-ends; nuclear mRNA quality control of mRNAs with aberrant 3'-ends
Parent terms: is a nuclear mRNA surveillance
